pectin catabolic process
Aspergillus nidulans FGSC A4, Gene Ontology annotations

The chemical reactions and pathways resulting in the breakdown of pectin, a polymer containing a backbone of alpha-1,4-linked D-galacturonic acid residues.

Identifier: GO:0045490
Synonyms: pectin breakdown; pectin catabolism; pectin degradation
Parent terms: is a polysaccharide catabolic process; is a pectin metabolic process
Aspect: biological process
Evidence codes: IBA biological aspect of ancestor; IDA direct assay; IEA electronic annotation; ISS sequence or structural similarity

Genes annotated directly (29):
- abfB: involved in, IDA PMID:16844780; IBA
- abfC: acts upstream of or within, IDA PMID:16844780 | involved in, IDA PMID:16844780
- abnB: involved in, IDA PMID:16844780; IBA; IEA
- abnC: involved in, IDA PMID:16844780; IBA; IEA | acts upstream of or within, IDA PMID:16844780
- AN2528: acts upstream of or within, IDA PMID:16844780 | involved in, IDA PMID:16844780
- AN8327: involved in, IDA PMID:16844780; IBA; IEA; ISS | acts upstream of or within, IDA PMID:16844780
- ANIA_07966 (uncharacterized protein): involved in, IEA
- ANIA_10277 (putative alpha-L-rhamnosidase B): acts upstream of or within, IDA PMID:16844780
- ANIA_11626 (putative extracellular exo-polygalacturonase): involved in, IEA
- axhA-2: acts upstream of or within, IDA PMID:16844780 | involved in, IDA PMID:16844780
- galA: involved in, IDA PMID:16844780; IBA | acts upstream of or within, IDA PMID:16844780
- pelA: involved in, IDA PMID:16844780; IBA | acts upstream of or within, IDA PMID:16844780
- pelB: involved in, IDA PMID:16844780; IBA | acts upstream of or within, IDA PMID:16844780
- pelC: involved in, IBA; ISS
- pelD: involved in, IBA; ISS
- pelF: involved in, IBA; ISS
- pgaB: involved in, IDA PMID:16844780; IBA; IEA | acts upstream of or within, IDA PMID:16844780
- pgaD: involved in, IBA; IEA; ISS
- pgaX-1: involved in, IDA PMID:16844780; IBA; IEA; ISS | acts upstream of or within, IDA PMID:16844780
- pgaX-2: involved in, IDA PMID:16844780; IBA; IEA | acts upstream of or within, IDA PMID:16844780
- pgxB (protein pgxB): involved in, IBA; IEA; ISS
- plyA: involved in, IDA PMID:16844780; IBA | acts upstream of or within, IDA PMID:16844780
- plyB: involved in, IDA PMID:16844780; IBA; IEA | acts upstream of or within, IDA PMID:16844780; IDA PMID:2535502
- plyE: involved in, IDA PMID:16844780; IBA; IEA | acts upstream of or within, IDA PMID:16844780
- plyH: involved in, IDA PMID:16844780; IBA; IEA | acts upstream of or within, IDA PMID:16844780
- pmeA (protein pmeA): involved in, IDA PMID:16844780; IBA; IEA | acts upstream of or within, IDA PMID:16844780
- rglA (rhamnogalacturonate lyase B): involved in, IDA PMID:16844780; IBA | acts upstream of or within, IDA PMID:16844780
- rglB (protein rglB): acts upstream of or within, IDA PMID:16844780 | involved in, IDA PMID:16844780
- rhgA: involved in, IDA PMID:16844780; IBA; IEA | acts upstream of or within, IDA PMID:16844780

Genes annotated directly: involved in, IBA; IEA (5):
- ANIA_04860 (protein pmeB)
- abnA
- ANIA_10274 (putative exo-polygalacturonase)
- xghA
- ANIA_03950 (protein rglD)

Genes annotated directly: involved in, IBA (4):
plyD plyF plyG abnD
